Organism: Candida dubliniensis CD36
Source: Gene Ontology annotations
Aspect: biological process
Evidence codes: IEA electronic annotation

Genes annotated directly: acts upstream of or within, IEA (8):
BCY1, CYR1, IRA2, PDE1, PDE2, RAS1, TPK1, TPK2

GO term: regulation of glycogen metabolic process
Any process that modulates the frequency, rate or extent of the chemical reactions and pathways involving glycogen.
Identifier: GO:0070873
Synonyms: regulation of glycogen metabolism
Parent terms: is a regulation of polysaccharide metabolic process; is a regulation of generation of precursor metabolites and energy
Regulates: regulates glycogen metabolic process
